positive regulation of ureteric bud formation
Homo sapiens, Gene Ontology annotations

Any process that increases the rate or extent of the developmental process pertaining to the initial formation of the ureteric bud from the Wolffian duct.

Identifier: GO:0072107
Parent terms: is a regulation of ureteric bud formation; is a positive regulation of animal organ morphogenesis; is a positive regulation of epithelial tube formation
Regulates: positively regulates ureteric bud formation
Aspect: biological process
Evidence codes: IDA direct assay; IEA electronic annotation; ISS sequence or structural similarity

Genes annotated directly (4):
- GDNF (glial cell derived neurotrophic factor): involved in, IDA PMID:8657307
- SIX1 (SIX homeobox 1): involved in, ISS; IEA
- SIX4 (SIX homeobox 4): involved in, ISS; IEA
- GATA3 (GATA binding protein 3): involved in, ISS; IEA
